Compound: PD228138
Species: Homo sapiens
Database: Probes & Drugs

Targets (5):
- S1PR2 (sphingosine-1-phosphate receptor 2): biochemical pActivity 6.01; cellular pActivity 6.1
- PTPN11 (protein tyrosine phosphatase non-receptor type 11): biochemical pActivity 4.95
- TP53 (tumor protein p53): biochemical pActivity 5.45
- LMNA (lamin A/C): biochemical pActivity 5.1
- HTT (huntingtin): biochemical pActivity 6.1
